DNA replication factor A complex
Caenorhabditis elegans, Gene Ontology annotations

A conserved heterotrimeric complex that binds nonspecifically to single-stranded DNA and is required for multiple processes in eukaryotic DNA metabolism, including DNA replication, DNA repair, and recombination. In all eukaryotic organisms examined the complex is composed of subunits of approximately 70, 30, and 14 kDa.

Identifier: GO:0005662
Synonyms: replication protein A; RPA
Parent terms: is a nuclear protein-containing complex; part of nuclear replisome
Aspect: cellular component
Evidence codes: IBA biological aspect of ancestor; ISS sequence or structural similarity

Genes annotated directly (2):
- rpa-2 (Replication protein A C-terminal domain-containing protein): part of, IBA; ISS PMID:15745997
- rpa-1 (putative replication factor A 73 kDa subunit): part of, ISS; IBA; ISS PMID:15745997

Genes annotated directly: part of, IBA (4):
- D1007.8 (Nucleic acid-binding, OB-fold protein)
- R03H10.6 (Replication protein A OB domain-containing protein)
- R03H10.7 (Replication protein A OB domain-containing protein)
- rpa-4 (RPA_C domain-containing protein;Replication protein A C-terminal domain-containing protein)
